# increased cellular nitric oxide level during vegetative growth

Organism: Schizosaccharomyces pombe
Source: PomBase single-locus phenotype annotations

A cell phenotype observed in the vegetative growth phase of the life cycle in which the amount of nitric oxide measured in a cell is higher than normal.

Genes whose perturbation gives this phenotype (1):
- phb2 (prohibitin Phb2): phb2delta (deletion, Substance quantification) PMID:30181366; phb2+ (wild_type, Overexpression, Substance quantification) PMID:30181366

Identifier: FYPO:0003114
Synonyms: increased cellular NO level during vegetative growth
Parent terms: is a increased cellular reactive oxygen species level during vegetative growth; is a altered cellular nitric oxide level
